Organism: Caenorhabditis elegans
Source: WormEnrichr library InterPro Domains 2019
Set type: genes whose proteins contain a domain or belong to a family

Genes (10):
egl-36, gon-2, itr-1, kvs-4, shk-1, slo-1, tax-4, trp-1, trpa-1, unc-103

Gene set: Ion transport domain
